Relations of Homo sapiens TTC5 in curated interaction databases, through Pathway Commons

TTC5 interacts with AAR2 (BioGRID) [PMID 26186194]; ALDH1L2 (BioGRID) [PMID 26186194]; AR (BioGRID) [PMID 21147850]; BACE2 (BioGRID) [PMID 33961781]; BCKDHB (BioGRID) [PMID 33961781]; CAMK2A (IntAct/BioGRID) [PMID 32296183]; CAMK2B (IntAct/BioGRID) [PMID 25416956, 32296183]; CAMK2D (IntAct/BioGRID) [PMID 25416956, 31515488, 32296183]; CAMK2G (IntAct/BioGRID) [PMID 32296183]; CAND1 (BioGRID) [PMID 21145461]; CAVIN1 (IntAct/BioGRID) [PMID 32296183]; CCNF (BioGRID) [PMID 36114006]; CDIPT (IntAct/BioGRID) [PMID 28514442, 33961781]; CIAPIN1 (BioGRID) [PMID 35831314]; COPS5 (BioGRID) [PMID 21145461]; CUL3 (BioGRID) [PMID 21145461]; DDIT4L (IntAct/BioGRID) [PMID 32296183]; DENR (BioGRID) [PMID 35831314]; ELAVL1 (BioGRID) [PMID 19322201]; EP300 (IntAct/BioGRID) [PMID 11511361, 18451878]; ESR1 (BioGRID) [PMID 21147850]; EZH2 (BioGRID) [PMID 27634302]; FAM216A (BioGRID) [PMID 33961781]; FOXF2 (BioGRID) [PMID 33961781]; GDI1 (BioGRID) [PMID 35831314].
TTC5 interacts with GMDS (BioGRID) [PMID 26344197]; GOLGA6A (IntAct/BioGRID) [PMID 32296183]; HDX (IntAct/BioGRID) [PMID 32296183]; HSF1 (IntAct) [PMID 18451878]; HYI (BioGRID) [PMID 26344197]; JMY (BioGRID) [PMID 11511361]; KLK5 (BioGRID) [PMID 26186194]; LINC01588 (BioGRID) [PMID 33961781]; LRPAP1 (BioGRID) [PMID 35831314]; MTUS1 (BioGRID) [PMID 33961781]; MYC (BioGRID) [PMID 23559008]; NCBP3 (IntAct) [PMID 26382858]; NLGN2 (IntAct/BioGRID) [PMID 28514442, 33961781]; NR3C1 (BioGRID) [PMID 21147850]; NUP210P1 (BioGRID) [PMID 33961781]; OFCC1 (IntAct/BioGRID) [PMID 28514442]; PLPPR2 (IntAct/BioGRID) [PMID 26186194, 28514442, 33961781]; PRKN (BioGRID) [PMID 35256949]; RFPL2 (BioGRID) [PMID 26186194, 33961781]; SCIN (BioGRID) [PMID 35831314]; SERPINB8 (BioGRID) [PMID 26344197]; STPG2 (IntAct/BioGRID) [PMID 26186194, 28514442, 33961781]; SWAP70 (BioGRID) [PMID 35831314]; TCP11L1 (IntAct/BioGRID) [PMID 28514442, 33961781]; TCP11L2 (IntAct/BioGRID) [PMID 28514442].
TTC5 interacts with TOP3B (BioGRID) [PMID 35748872]; TRIM67 (BioGRID) [PMID 36215168]; TUBA1A (IntAct/BioGRID) [PMID 28514442, 29568061, 33961781]; TUBA1C (IntAct/BioGRID) [PMID 28514442, 33961781]; TUBA3C (IntAct/BioGRID) [PMID 26186194, 28514442, 33961781]; TUBA3D (IntAct) [PMID 28514442]; TUBA4A (IntAct/BioGRID) [PMID 28514442, 33961781]; TUBB (IntAct/BioGRID) [PMID 28514442, 33961781]; TUBB2A (IntAct/BioGRID) [PMID 26186194, 28514442, 33961781]; TUBB2B (IntAct/BioGRID) [PMID 26186194, 28514442, 33961781]; TUBB3 (IntAct/BioGRID) [PMID 28514442, 33961781]; TUBB4B (BioGRID) [PMID 33961781]; TUBB6 (BioGRID) [PMID 33961781]; TUBB8 (IntAct/BioGRID) [PMID 28514442, 33961781]; ZBTB9 (IntAct/BioGRID) [PMID 28514442, 33961781].